microRNA set: SPZ1
Species: Homo sapiens
Database: miEAA, miRTarBase mature

microRNAs (1):
- hsa-miR-148b-3p
